acetylcholine catabolic process
Macaca mulatta, Gene Ontology annotations

The chemical reactions and pathways resulting in the breakdown of acetylcholine, the acetic acid ester of the organic base choline.

Identifier: GO:0006581
Synonyms: acetylcholine breakdown; acetylcholine catabolism; acetylcholine degradation
Parent terms: is a acetylcholine metabolic process; is a catabolic process
Aspect: biological process
Evidence codes: IBA biological aspect of ancestor; IEA electronic annotation

Genes annotated directly (2):
- ACHE (acetylcholinesterase): involved in, IEA; IBA
- BCHE (butyrylcholinesterase): involved in, IBA
